Organism: Mus musculus
Source: Mouse Genome Informatics, Mammalian Phenotype annotations of single-gene genotypes

Genes whose perturbation gives this phenotype (1):
- Efnb2 (ephrin B2): Efnb2<tm2Sor>/Efnb2<tm2Sor> PMID:17223098

Phenotype: abnormal trunk neural crest cell migration
any anomaly in the migratory path or behavior of the neural crest cells (NCCs) that arise from the trunk neural crest which lies between the vagal and sacral neural crest; there are two major pathways taken by the migrating trunk NCCs: (1) one group of cells fated to become melanocytes (the melanin-forming pigment cells) migrates dorsolaterally into the ectoderm towards the ventral midline and colonizes the skin and hair follicles; (2) a second group of cells migrates ventrolaterally through the anterior portion of each sclerotome; the cells that remain in the sclerotome form the dorsal root ganglia containing the sensory neurons, whereas those that continue more ventrally form the sympathetic ganglia, chromaffin cells of the adrenal medulla, Schwann (precursor) cells, and the nerve clusters surrounding the aorta
Identifier: MP:0013012
Synonyms: abnormal body NCC migration; abnormal body neural crest cell migration; abnormal truncal NCC migration; abnormal truncal neural crest cell migration; abnormal trunk NCC migration
Parent terms: is a abnormal neural crest cell migration
